Organism: Homo sapiens
Source: miEAA, GO Annotations indirect mature

microRNAs (82):
- hsa-miR-30b-3p
- hsa-miR-5196-5p
- hsa-miR-1296-3p
- hsa-miR-1258
- hsa-miR-744-3p
- hsa-miR-6779-5p
- hsa-miR-4430
- hsa-miR-3652
- hsa-miR-6788-5p
- hsa-miR-301a-3p
- hsa-miR-223-3p
- hsa-miR-6840-3p
- hsa-miR-1273h-5p
- hsa-miR-3179
- hsa-miR-7515
- hsa-miR-3166
- hsa-miR-1915-3p
- hsa-miR-1237-5p
- hsa-miR-4488
- hsa-miR-1322
- hsa-miR-576-3p
- hsa-miR-873-5p
- hsa-miR-130b-3p
- hsa-miR-3135b
- hsa-miR-454-3p
- hsa-miR-6750-5p
- hsa-miR-6782-5p
- hsa-miR-3936
- hsa-miR-367-5p
- hsa-miR-3202
- hsa-miR-887-5p
- hsa-miR-130a-3p
- hsa-miR-9500
- hsa-miR-301b-3p
- hsa-miR-6764-5p
- hsa-miR-4481
- hsa-miR-494-3p
- hsa-miR-1273h-3p
- hsa-miR-5584-5p
- hsa-miR-335-5p
- hsa-miR-3944-5p
- hsa-miR-4295
- hsa-miR-3666
- hsa-miR-30c-1-3p
- hsa-miR-122-5p
- hsa-miR-4745-5p
- hsa-miR-4472
- hsa-miR-3689b-3p
- hsa-miR-6501-5p
- hsa-miR-504-3p
- hsa-miR-3162-5p
- hsa-miR-4447
- hsa-miR-3689c
- hsa-miR-4726-3p
- hsa-miR-6780a-5p
- hsa-miR-4697-5p
- hsa-miR-23a-3p
- hsa-miR-6846-5p
- hsa-miR-4773
- hsa-miR-4747-5p
- hsa-miR-128-2-5p
- hsa-miR-30c-2-3p
- hsa-miR-4423-5p
- hsa-miR-1182
- hsa-miR-106a-3p
- hsa-miR-6781-5p
- hsa-miR-1267
- hsa-miR-4771
- hsa-miR-3689a-3p
- hsa-miR-3151-3p
- hsa-miR-143-5p
- hsa-miR-593-3p
- hsa-miR-128-1-5p
- hsa-miR-6822-5p
- hsa-miR-3175
- hsa-miR-663a
- hsa-miR-6848-5p
- hsa-miR-660-5p
- hsa-miR-92a-3p
- hsa-miR-6747-5p
- hsa-miR-6864-5p
- hsa-miR-3192-3p

microRNA set: muscle myosin complex (GO:0005859)
